Paraburkholderia phymatum STM815: curated Gene Ontology annotations
Source: UniProt-GOA
Evidence codes: EXP inferred from experiment; ISS sequence or structural similarity

aliphatic nitrilase activity (molecular function, GO:0018762)
- Bphy_4561 (Nitrilase): enables, EXP PMID:34277586

arylformamidase activity (molecular function, GO:0004061)
- kynB (Kynurenine formamidase): enables, ISS

glycerol kinase activity (molecular function, GO:0004370)
- glpK (Glycerol kinase): enables, ISS

nitrilase activity (molecular function, GO:0000257)
- Bphy_4561: enables, EXP PMID:34277586; enables, EXP PMID:34270173

transaldolase activity (molecular function, GO:0004801)
- tal (Transaldolase): enables, ISS

L-tryptophan catabolic process (biological process, GO:0006569)
- kynB: involved in, ISS

glycerol metabolic process (biological process, GO:0006071)
- glpK: involved in, ISS
